fetal akinesia deformation sequence syndrome 2
Danio rerio, Alliance of Genome Resources disease annotations

A fetal akinesia deformation sequence that has material basis in homozygous or compound heterozygous mutation in the RAPSN gene on chromosome 11p11.2.

Identifier: DOID:0111378
Synonyms: FADS2; fetal akinesia deformation sequence 2
Parent terms: is a autosomal recessive disease; is a fetal akinesia deformation sequence syndrome
Evidence codes: IEA electronic annotation

Associated genes (1):
- rapsn (receptor-associated protein of the synapse, 43kD): implicated via orthology, IEA based on RAPSN (Hsa)
